# protein sumoylation

Organism: Aspergillus nidulans FGSC A4
Source: Gene Ontology annotations
Aspect: biological process
Evidence codes: IBA biological aspect of ancestor; IEA electronic annotation; IMP mutant phenotype; ISA sequence alignment

The process in which a SUMO protein (small ubiquitin-related modifier) is conjugated to a target protein via an isopeptide bond between the carboxy-terminus of SUMO with an epsilon-amino group of a lysine residue of the target protein.

Genes annotated directly (6):
- ANIA_10240 (SUMO ligase MMS21): involved in, IBA; IEA
- ANIA_04399 (E2 SUMO-conjugating protein UBC9): involved in, IBA; IEA | acts upstream of or within, IMP PMID:24279728
- ANIA_04497 (MIZ zinc finger domain protein): involved in, IBA
- ANIA_02450 (E1 ubiquitin-activating protein ubaB): involved in, IBA; IEA | acts upstream of or within, IMP PMID:24279728
- ANIA_10822 (uncharacterized protein): involved in, IBA; IEA | acts upstream of or within, IMP PMID:24279728
- sumO (SUMO family protein SMT3): involved in, IBA | acts upstream of or within, ISA PMID:18262811

Identifier: GO:0016925
Synonyms: protein sumolation; small ubiquitin-related protein 1 conjugation; SUMO-protein conjugation; sumoylation
Parent terms: is a peptidyl-lysine modification; is a protein modification by small protein conjugation
